# copper ion binding

Organism: Candidozyma auris
Source: Gene Ontology annotations
Aspect: molecular function
Evidence codes: IDA direct assay; IEA electronic annotation

Binding to a copper (Cu) ion.

Genes annotated directly (1):
- SOD4: enables, IDA PMID:35179882; IEA

Genes annotated directly: enables, IEA (13):
CJI97_002829, B9J08_003869, CJI97_002184, B9J08_001381, B9J08_000517, SOD6, B9J08_002774, CJI97_000519, B9J08_001121, CJI97_001650, CJI97_003068, B9J08_001660, B9J08_002997

Identifier: GO:0005507
Synonyms: copper binding
Parent terms: is a transition metal ion binding
